Organism: Homo sapiens
Source: miEAA, miRPathDB GO Biological process mature

microRNAs (6):
- hsa-miR-200b-3p
- hsa-miR-200c-3p
- hsa-miR-206
- hsa-miR-22-3p
- hsa-miR-675-5p
- hsa-miR-9-5p

microRNA set: negative regulation of myotube differentiation
